# peroxisome

Organism: Candida tropicalis MYA-3404
Source: Gene Ontology annotations
Aspect: cellular component
Evidence codes: IEA electronic annotation

A small organelle enclosed by a single membrane, and found in most eukaryotic cells. Contains peroxidases and other enzymes involved in a variety of metabolic processes including free radical detoxification, lipid catabolism and biosynthesis, and hydrogen peroxide metabolism.

Genes annotated directly: located in, IEA (14):
CAT1, GND1, PEX7, PEX1, MLS1, PEX19, POX1, PXP2, CTRG_05804, ICL1, POX1-3, CAT2, ZWF1, PEX13

Further genes annotated to more specific terms (2):
PEX14, CTRG_04019

Identifier: GO:0005777
Parent terms: is a microbody
Child terms with annotated genes: peroxisomal membrane (3)
